Organism: Homo sapiens
Source: Harmonizome dataset InterPro Predicted Protein Domain Annotations
Set type: protein domain
Association: protein-protein domain associations by sequence similarity to domain signatures
Measurement: association by computational motif search

Genes (13):
RIMKLA, SUCLA2, PC, ACACA, CAD, GART, CARNS1, PCCA, RIMKLB, MCCC1, CPS1, ITPK1, ACACB

Set: ATP-grasp fold
Link: https://www.ebi.ac.uk/interpro/entry/IPR011761
